# Lymphoma, Large-Cell, Follicular

Organism: Homo sapiens
Source: Enrichr library DisGeNET
Set type: genes associated with a disease
Resource: https://www.disgenet.org

Genes (82):
ABCB1, AHSA1, AICDA, AIMP2, ARG1, ATP6AP1, ATP6V1B2, BCL10, BCL2, BCL6, CCAR1, CCND1, CCR2, CCR5, CD14, CD40, CD53, CD70, CD86, CDKN1B, CDR3, CIB1, CREBBP, CRK, CXCL12,
CXCR4, CYP2C9, DDIT3, EBF1, EZH2, FAS, FLT4, FOXP3, GRAP2, GSTM1, GSTP1, GSTT1, HAVCR2, HPGDS, IFNA2, IGH, IGL, IL10, IL2, IL4, KDSR, KIT, KMT2D, KRT20, LEF1,
LEP, LPP, MAPK1, MAPK14, MIR155, MS4A1, MTHFR, MTR, MUM1, MYC, MYD88, NCF4, PIM1, PMEL, POLDIP2, PVT1, RNF19A, RNF34, RRAGC, RTEL1, SLC14A2, SLC3A2, STIL, TLR1, TLR2,
TLR9, TNF, TNFAIP3, TNFRSF1A, TP53, TYMS, VEGFA
